RPL12
Homo sapiens, Harmonizome dataset Pathway Commons Protein-Protein Interactions

ribosomal protein L12. Ribosomes, the organelles that catalyze protein synthesis, consist of a small 40S subunit and a large 60S subunit. Together these subunits are composed of 4 RNA species and approximately 80 structurally distinct proteins. This gene encodes a ribosomal protein that is a component of the 60S subunit. The protein belongs to the L11P family of ribosomal proteins. It is located in the cytoplasm. The protein binds directly to the 26S rRNA. This gene is co-transcribed with the U65 snoRNA, which is located in its fourth intron. As is typical for genes encoding ribosomal proteins, there are multiple processed pseudogenes of this gene dispersed through the genome. [provided by RefSeq, Jul 2008] (NCBI Entrez Gene Database, 6136)

Link: http://www.ncbi.nlm.nih.gov/gene/6136
Set type: interacting protein
Association: protein-protein associations from low-throughput or high-throughput protein-protein interaction data
Measurement: association by data aggregation

Genes (2102):
A2M, AAK1, AAMP, AARS1, ABCD3, ABCE1, ABCF1, ABCF3, ABHD12, ABLIM1, ABLIM3, ACACA, ACACB, ACADM, ACAT1, ACIN1, ACLY, ACO2, ACOT13, ACOT8, ACOX1, ACP1, ACSL5, ACSM3, ACTA1,
ACTA2, ACTB, ACTBL2, ACTC1, ACTG1, ACTG2, ACTL6A, ACTN1, ACTN4, ACTR1A, ACTR1B, ACTR2, ACTR3, ADAMTSL4, ADAR, ADNP, AFDN, AFG2A, AFG2B, AFG3L2, AGK, AGL, AGO1, AGO2, AGO3,
AGO4, AGRN, AHCY, AHNAK, AHSA1, AIFM1, AIMP1, AIMP2, AK2, AKAP8, AKAP8L, AKR1C1, AKR7A2, ALB, ALDH18A1, ALDH1B1, ALDH2, ALDH3A2, ALDH8A1, ALDH9A1, ALDOA, ALDOC, ALG1, ALYREF, AMPD1,
ANAPC1, ANK2, ANKFY1, ANKHD1, ANKRD17, ANLN, ANP32A, ANP32B, ANXA1, ANXA2, ANXA4, ANXA6, ANXA7, AP1B1, AP1G2, AP2A1, AP2A2, AP2B1, AP2M1, AP2S1, AP3B1, AP3B2, AP3D1, APBB1IP, API5,
APOB, APOBEC3B, APOBEC3C, APOE, APP, APRT, AQR, ARAP1, ARCN1, ARF1, ARF4, ARF5, ARF6, ARFGEF2, ARG1, ARHGAP17, ARHGAP21, ARHGEF1, ARHGEF11, ARHGEF12, ARHGEF2, ARHGEF4, ARHGEF6, ARID1A, ARL2,
ARL8A, ARPC1A, ARPC2, ARPC3, ARPC4, ARPC5, ARPC5L, ARR3, ARRB1, ARRB2, ASAH1, ASPH, ATAD3A, ATAD3B, ATG16L1, ATG3, ATG4B, ATG7, ATM, ATP1A1, ATP1A2, ATP1B3, ATP2A2, ATP5F1A, ATP5F1B,
ATP5F1C, ATP5F1D, ATP5ME, ATP5MF, ATP5MG, ATP5MK, ATP5PB, ATP5PD, ATP5PF, ATP5PO, ATP6V1B2, ATP6V1G2, ATR, ATRX, ATXN10, ATXN2L, AUP1, AURKA, AURKB, AZGP1, AZI2, BABAM1, BAG2, BAG4, BAG6,
BAX, BAZ1A, BAZ1B, BCAP31, BCAS2, BCKDHA, BCL2L2-PABPN1, BCL7C, BCLAF1, BLM, BLOC1S1, BLVRB, BMP2K, BOLA2, BRD8, BRIX1, BROX, BSG, BSN, BTAF1, BUB1, BUB1B, BUB3, BYSL, BZW1,
BZW2, C18orf32, C1QBP, C3, C8orf33, CACYBP, CAD, CALCOCO2, CALM1, CALML5, CALR, CAMK1D, CAMK2D, CAMK2G, CAMKK2, CAND1, CANX, CAP1, CAPG, CAPN1, CAPNS1, CAPRIN1, CAPZA1, CAPZA2, CAPZB,
CARM1, CAT, CAVIN1, CBL, CBLB, CBR1, CBR3, CBS, CBX1, CBX3, CBX5, CC2D1A, CCAR1, CCDC124, CCDC47, CCDC85C, CCM2L, CCNB1, CCNT1, CCT2, CCT3, CCT4, CCT5, CCT6A, CCT7,
CCT8, CD2AP, CD59, CD81, CDC16, CDC23, CDC27, CDC42, CDC5L, CDC73, CDCA4, CDIPT, CDK1, CDK12, CDK13, CDK2, CDK3, CDK4, CDK7, CDK9, CDKN2AIP, CDSN, CELF2, CENPE, CENPF,
CEP250, CEPT1, CFL1, CFL2, CHCHD3, CHCHD6, CHD1L, CHD3, CHD4, CHD7, CHD8, CHEK1, CHERP, CHLSN, CHMP2A, CHMP4B, CHP1, CHTOP, CHUK, CIRBP, CKAP4, CKAP5, CKB, CLIC1, CLIC2,
CLIC5, CLNS1A, CLP1, CLPB, CLPP, CLPX, CLTA, CLTB, CLTC, CLTCL1, CNBP, CNN2, CNN3, CNOT1, CNP, COA6, COASY, COL8A1, COMT, COPA, COPB1, COPB2, COPE, COPG1, COPG2,
COPRS, COPS3, COPS5, COPS6, COQ8A, CORO1B, CORO1C, COX17, COX4I1, COX5A, COX6C, COXFA4, CPAP, CPNE1, CPNE3, CPSF1, CPSF2, CPSF3, CPSF4, CPSF6, CPSF7, CPT2, CRKL, CSE1L, CSK,
CSN2, CSNK1A1, CSNK1A1L, CSNK2A1, CSNK2B, CSTA, CSTB, CSTF3, CTNNA1, CTNND1, CTPS1, CTR9, CTSA, CTSD, CTSH, CTTN, CUL1, CUL2, CUL3, CUL4A, CUL4B, CUL5, CUL9, CYB5B, CYB5R3,
CYCS, CYFIP1, CYFIP2, CYP2C8, CYP4Z2P, DAB2, DAD1, DAP3, DAPK3, DARS1, DAZAP1, DBN1, DBT, DCD, DCTN1, DCTN2, DDB1, DDOST, DDR1, DDX1, DDX17, DDX18, DDX19A, DDX19B, DDX20,
DDX21, DDX23, DDX24, DDX27, DDX39A, DDX39B, DDX3X, DDX3Y, DDX41, DDX42, DDX46, DDX47, DDX5, DDX50, DDX54, DDX6, DECR1, DEPDC7, DGAT2L7P, DGKE, DGKZ, DHCR7, DHRS7, DHRS7B, DHX15,
DHX16, DHX30, DHX36, DHX57, DHX8, DHX9, DIAPH1, DIAPH3, DICER1, DIDO1, DIMT1, DIS3, DKC1, DLAT, DLD, DLST, DLX4, DMAP1, DNAAF4, DNAJA1, DNAJA2, DNAJA4, DNAJB1, DNAJB11, DNAJB5,
DNAJB6, DNAJC10, DNAJC11, DNAJC13, DNAJC7, DNM1L, DNM2, DNMT1, DOCK1, DOCK2, DOK1, DOK7, DPF2, DPM1, DPM3, DRG1, DSC1, DSC2, DSG1, DSG4, DSP, DST, DUT, DYNC1H1, DYNC1I2,
DYNC1LI1, DYNC1LI2, DYNC2H1, DYNLL1, DYNLL2, EBNA1BP2, ECH1, ECPAS, EDC4, EEA1, EED, EEF1A1, EEF1A1P5, EEF1A2, EEF1B2, EEF1D, EEF1G, EEF2, EEFSEC, EFTUD2, EGFR, EHD1, EHD4, EIF1AX, EIF2A,
EIF2AK2, EIF2AK4, EIF2B4, EIF2S1, EIF2S2, EIF2S3, EIF3A, EIF3B, EIF3C, EIF3D, EIF3E, EIF3F, EIF3G, EIF3H, EIF3I, EIF3K, EIF3L, EIF4A1, EIF4A3, EIF4B, EIF4E, EIF4G1, EIF4G2, EIF4H, EIF5,
EIF5A, EIF5A2, EIF5B, EIF6, ELAVL1, ELOB, ELOC, EMD, EMG1, ENAH, ENO1, ENO2, EPB41, EPB41L3, EPDR1, EPHX1, EPN1, EPPK1, EPRS1, EPS15, EPS15L1, EPS8L2, ERCC4, ERH, ERLIN1,
ERLIN2, ESD, ESR1, ESYT1, ESYT2, ETF1, ETV6, EWSR1, EXOC1, EXOC2, EXOC3, EXOC4, EXOC5, EXOC7, EXOSC1, EXOSC10, EXOSC2, EXOSC3, EXOSC4, EXOSC6, EXOSC9, EZR, F7, FAM120A, FAM162A,
FAM186B, FAM91A1, FANCD2, FANCI, FARSA, FARSB, FASN, FAU, FBL, FBXO22, FBXO25, FDFT1, FEN1, FER, FERMT1, FERMT3, FHOD1, FIP1L1, FKBP4, FKBP8, FLCN, FLG, FLG2, FLII, FLNA,
FLNB, FLNC, FLOT1, FLOT2, FMR1, FN1, FNIP1, FOXK1, FOXK2, FSCN1, FTO, FTSJ3, FUBP1, FUBP3, FUS, FXR1, FXR2, FYCO1, FYTTD1, G3BP1, G3BP2, G6PD, GABARAP, GABARAPL1, GABARAPL2,
GAK, GALE, GALK1, GANAB, GAPDH, GAR1, GARS1, GART, GATAD2A, GATAD2B, GCN1, GDI2, GEMIN2, GEMIN4, GEMIN5, GFAP, GGH, GID8, GIGYF1, GLA, GLO1, GLRX3, GLUD1, GM2A, GMFB,
GMPPA, GMPS, GNA14, GNAI3, GNB1L, GNB3, GNL3, GOLGA2, GOLGA4, GOLGA7, GOLGB1, GP1BB, GPC4, GPC6, GPI, GPRC5A, GRB2, GRPEL1, GRSF1, GRWD1, GSDME, GSK3A, GSK3B, GSN, GSPT1,
GSTK1, GSTM1, GSTM3, GSTO1, GSTP1, GTF2B, GTF2I, GTF3C1, GTF3C2, GTF3C3, GTF3C4, GTF3C5, GTPBP4, GUCY2F, GULP1, GYG1, GYS1, H1-0, H1-1, H1-10, H1-2, H1-3, H1-4, H1-5, H2AC1,
H2AC12, H2AC13, H2AC14, H2AC19, H2AC20, H2AC21, H2AC25, H2AC4, H2AC6, H2AC7, H2AJ, H2AX, H2AZ2, H2BC11, H2BC12, H2BC12L, H2BC13, H2BC14, H2BC15, H2BC17, H2BC18, H2BC21, H2BC26, H2BC3, H2BC5,
H2BC7, H2BC9, H3-3A, H3-4, H3C15, H3C2, H4C6, HACD3, HADHA, HADHB, HARS1, HAT1, HAX1, HBA2, HBE1, HBG1, HBG2, HBS1L, HBZ, HCFC1, HCFC2, HDAC1, HDAC2, HDAC6, HDLBP,
HEATR1, HEBP1, HELLS, HERC2, HERC5, HIP1, HIP1R, HIRA, HK1, HK2, HLA-B, HLTF, HM13, HMGA1, HMGB1, HMGB2, HNF4A, HNRNPA0, HNRNPA1, HNRNPA1L2, HNRNPA2B1, HNRNPA3, HNRNPAB, HNRNPC, HNRNPCL1,
HNRNPD, HNRNPDL, HNRNPF, HNRNPH1, HNRNPH2, HNRNPH3, HNRNPK, HNRNPL, HNRNPM, HNRNPR, HNRNPU, HNRNPUL1, HNRNPUL2, HP1BP3, HPRT1, HRNR, HSD17B10, HSD17B12, HSD17B4, HSDL2, HSP90AA1, HSP90AA2P, HSP90AB1, HSP90AB2P, HSP90B1,
HSPA12A, HSPA1B, HSPA1L, HSPA4, HSPA4L, HSPA5, HSPA6, HSPA7, HSPA8, HSPA9, HSPB1, HSPBP1, HSPD1, HSPE1, HSPG2, HSPH1, HTATSF1, HTR7, HTRA1, HUWE1, HYOU1, IARS1, ICAM1, IDI1, IDS,
IGF2BP1, IGF2BP2, IGF2BP3, IGF2R, IGHA1, IGHG1, IGHG2, IGHM, IGKC, IGKV1-5, IGSF8, IK, IKBKE, ILF2, ILF3, ILK, IMMT, IMPDH2, INPPL1, INTS1, INTS12, INTS13, INTS3, IPO11, IPO4,
IPO5, IPO7, IPO8, IPO9, IQGAP1, IQGAP2, IQGAP3, IQSEC1, IRAK1, IRGQ, IRS4, IST1, ITGA4, ITGA5, ITGAV, ITGB1, ITGB4, ITPR3, ITSN2, JAK1, JUN, JUP, KANK2, KARS1, KBTBD6,
KCNAB1, KCNH2, KDM1A, KEAP1, KHDRBS1, KHSRP, KIDINS220, KIF11, KIF21A, KIF27, KIF2A, KIF2C, KIF4A, KIFBP, KLB, KLHL12, KMT2D, KMT5C, KPNA1, KPNA2, KPNB1, KRT1, KRT10, KRT13, KRT14,
KRT15, KRT16, KRT17, KRT18, KRT19, KRT2, KRT24, KRT3, KRT31, KRT32, KRT33B, KRT35, KRT4, KRT5, KRT6A, KRT6B, KRT6C, KRT7, KRT71, KRT73, KRT75, KRT76, KRT77, KRT78, KRT8,
KRT80, KRT81, KRT82, KRT85, KRT9, KRTCAP2, KTI12, KTN1, KYAT3, LAMB2, LAMP1, LANCL1, LARP1, LARP4B, LARS1, LAS1L, LASP1, LBR, LCP1, LDHA, LDHAL6A, LDHB, LDLRAP1, LEO1, LETM1,
LETM2, LGALS1, LGALS3BP, LGALS7B, LGMN, LIMA1, LIMS1, LIN7A, LLGL1, LMAN1, LMAN2, LMNA, LMNB1, LMO7, LONP1, LRBA, LRP11, LRPPRC, LRRC15, LRRC40, LRRC47, LRRC59, LRRFIP2, LRRK2, LRWD1,
LSM12, LSM2, LSM3, LUC7L2, LUZP1, LYAR, LYPLA1, LYPLA2, LYPLAL1, LYZ, M6PR, MACF1, MACROD1, MACROH2A1, MAD1L1, MAD2L1, MAGED1, MAGED2, MAIP1, MAP1A, MAP1B, MAP1LC3B, MAP1S, MAP2K2, MAP2K3,
MAP2K7, MAP3K1, MAP3K11, MAP3K14, MAP3K7, MAP4, MAP7, MAPK1, MAPK14, MAPK8, MAPKAPK2, MAPRE1, MARK1, MARK2, MARK3, MARK4, MARS1, MATR3, MBD3, MBNL1, MCCC1, MCCC2, MCF2L, MCM2, MCM3,
MCM4, MCM5, MCM6, MCM7, MDH2, MDN1, MED4, MELK, MEMO1, MET, METTL13, MEX3C, MFAP4, MIDEAS, MIF, MKI67, MLEC, MLF2, MLH1, MLKL, MLLT11, MMP2, MMS19, MOB1A, MOGS,
MORF4L1, MORF4L2, MOV10, MPP1, MPP2, MPRIP, MRE11, MRPL12, MRPL13, MRPL19, MRPL43, MRPS23, MRPS27, MRPS28, MRPS31, MRPS34, MRPS6, MRTO4, MSH2, MSH5, MSH6, MSN, MTA2, MTHFD1, MTHFD2,
MTPN, MTREX, MVP, MYBBP1A, MYCBP, MYCBP2, MYH10, MYH14, MYH9, MYL1, MYL12A, MYL12B, MYL4, MYL6, MYL6B, MYLK2, MYO15B, MYO18A, MYO1A, MYO1B, MYO1C, MYO1D, MYO3B, MYO6, MYOCD,
NAA10, NAA15, NAA38, NACA, NACC1, NAE1, NAP1L1, NAP1L4, NAPA, NAPG, NARS1, NAT1, NAT10, NBN, NBR1, NCAPD2, NCAPG, NCAPH, NCBP1, NCCRP1, NCLN, NCOA7, NCOR1, NCOR2, NDC80,
NDUFA13, NDUFA2, NDUFA5, NDUFA8, NDUFA9, NDUFAF3, NDUFAF4, NDUFB4, NDUFS1, NDUFS3, NDUFS7, NDUFV2, NECAP2, NEDD4, NEDD8, NEFH, NEK9, NELFB, NELFCD, NEXN, NFIC, NFKB1, NHP2, NIBAN2, NIF3L1,
NIP7, NIPBL, NIPSNAP1, NIPSNAP2, NKRF, NKTR, NME1, NOC3L, NOLC1, NOM1, NOMO2, NOMO3, NONO, NOP10, NOP2, NOP56, NOP58, NPM1, NQO1, NQO2, NR2C2, NR2F2, NR2F6, NSF, NSMAF,
NSUN2, NSUN5, NTPCR, NUAK1, NUCLEOLIN, NUDC, NUDT1, NUDT16L1, NUDT21, NUF2, NUFIP2, NUMA1, NUP107, NUP133, NUP153, NUP155, NUP160, NUP188, NUP205, NUP210, NUP214, NUP37, NUP88, NUP93, NXF1,
OFD1, OGT, OLA1, ORC2, ORC3, OSBPL8, OXSR1, P4HA2, P4HB, PA2G4, PABPC1, PABPC3, PABPC4, PABPN1, PACS1, PAFAH1B2, PAFAH1B3, PAICS, PAIP2, PAK1, PAK1IP1, PAK4, PAK5, PAN2, PARP1,
PARP4, PARVA, PARVB, PAWR, PAXIP1, PBRM1, PC, PCBD1, PCBP1, PCBP2, PCCA, PCCB, PCF11, PCM1, PCMT1, PCNA, PCYOX1, PDAP1, PDCD10, PDCD5, PDCD6, PDCD6IP, PDE4D, PDHA1, PDHB,
PDIA3, PDIA4, PDIA6, PDLIM5, PDLIM7, PDPK1, PDXK, PEBP1, PEF1, PELP1, PES1, PFDN2, PFKFB3, PFKL, PFKM, PFKP, PFN1, PFN2, PGAM2, PGAM5, PGK1, PGM3, PGRMC1, PGRMC2, PHB1,
PHB2, PHF5A, PHGDH, PHKA2, PI4KA, PIAS1, PIAS2, PICALM, PIGK, PIK3C2A, PIK3R2, PIK3R4, PIM1, PIN1, PIP, PKM, PKN1, PKN2, PKP1, PKP3, PLEC, PLK1, PLOD1, PLOD3, PLRG1,
PLS3, PMVK, PNKD, PNN, PNP, POF1B, POFUT2, POGZ, POLD1, POLDIP2, POLE, POLR1A, POLR1B, POLR1C, POLR1F, POLR2A, POLR2C, POLR2E, POLR2H, POTEE, POTEF, POTEKP, PPA1, PPIA, PPID,
PPIH, PPIL1, PPL, PPM1A, PPM1B, PPP1CA, PPP1CB, PPP1CC, PPP1R12A, PPP1R9B, PPP2CA, PPP2CB, PPP2R1A, PPP2R1B, PPP2R2B, PPP2R5C, PPP3CA, PPP3CB, PPP4C, PPP6C, PPP6R3, PPT1, PRDX1, PRDX2, PRDX3,
PRDX4, PRDX6, PRH2, PRKAA1, PRKAA2, PRKAB1, PRKAB2, PRKACA, PRKAG1, PRKAG2, PRKCA, PRKCB, PRKCD, PRKCI, PRKCSH, PRKCZ, PRKDC, PRKN, PRKRA, PRMT1, PRMT5, PRP4K, PRPF19, PRPF3, PRPF38B,
PRPF39, PRPF4, PRPF40A, PRPF6, PRPF8, PRPH, PRPS2, PRRC2C, PRSS1, PSD4, PSMA1, PSMA2, PSMA4, PSMA5, PSMA6, PSMA7, PSMB1, PSMB2, PSMB3, PSMB4, PSMB5, PSMB6, PSMC1, PSMC2, PSMC3,
PSMC4, PSMC5, PSMC6, PSMD1, PSMD11, PSMD12, PSMD13, PSMD2, PSMD3, PSMD4, PSMD5, PSMD6, PSMD9, PSME3, PSMG1, PSMG2, PSPC1, PTBP1, PTCD3, PTGES3, PTGS2, PTK2B, PTPN11, PTPN23, PTRH2,
PTS, PUF60, PUM1, PUM2, PURA, PWP1, PYCR1, PYGB, PYGL, QARS, QKI, QPCT, QPCTL, R3HCC1, RAB10, RAB11A, RAB11B, RAB11FIP5, RAB14, RAB15, RAB1A, RAB1B, RAB21, RAB33B, RAB35,
RAB39A, RAB3GAP2, RAB5C, RAB6A, RAB7A, RAC1, RAC2, RACGAP1, RACK1, RAD18, RAD21, RAD23A, RAD50, RAE1, RAI14, RALY, RAN, RANBP1, RANBP2, RANBP6, RANBP9, RANGAP1, RAP1B, RAP2B, RARS1,
RASSF5, RAVER1, RBBP4, RBBP5, RBBP6, RBBP7, RBM10, RBM12, RBM14, RBM15, RBM17, RBM25, RBM28, RBM3, RBM34, RBM39, RBM4, RBM45, RBM4B, RBM7, RBMX, RBMXL2, RCBTB1, RCC1, RCC2,
RCN1, RCN2, RCOR1, RDX, RECQL4, RFC1, RFC2, RFC3, RFC4, RFC5, RFT1, RIF1, RING1, RIOK1, RNF2, RNH1, RNMT, RO60, ROCK2, RPA1, RPA2, RPF2, RPL10, RPL10A, RPL10L,
RPL11, RPL13, RPL13A, RPL13AP3, RPL14, RPL15, RPL17, RPL18, RPL18A, RPL19, RPL21, RPL22, RPL23, RPL23A, RPL24, RPL26, RPL26L1, RPL27, RPL27A, RPL28, RPL29, RPL3, RPL30, RPL31, RPL32,
RPL34, RPL35, RPL35A, RPL36, RPL36A, RPL36AL, RPL37A, RPL38, RPL4, RPL5, RPL6, RPL7, RPL7A, RPL7L1, RPL8, RPLP0, RPLP1, RPLP2, RPN1, RPN2, RPS10, RPS10P5, RPS11, RPS12, RPS13,
RPS14, RPS15, RPS15A, RPS16, RPS17, RPS18, RPS19, RPS2, RPS20, RPS21, RPS23, RPS24, RPS25, RPS26, RPS27, RPS27L, RPS28, RPS29, RPS3, RPS3A, RPS4X, RPS4Y1, RPS5, RPS6, RPS6KA1,
RPS6KA3, RPS6KA4, RPS6KA6, RPS6KB2, RPS7, RPS8, RPS9, RPSA, RPTN, RRBP1, RRP1, RRP12, RRP1B, RRS1, RSL1D1, RSU1, RTCB, RTRAF, RUVBL1, RUVBL2, S100A10, S100A11, S100A16, S100A2, S100A6,
S100A7, S100A8, S100A9, S1PR5, SACK1H, SACM1L, SACS, SAFB, SAFB2, SAG, SAMHD1, SAR1A, SAR1B, SARS1, SART1, SART3, SCAMP3, SCAP, SCIN, SCN1A, SCO2, SCRIB, SCYL2, SDC3, SDCBP,
SDF4, SDHA, SDHB, SEC11A, SEC11C, SEC13, SEC16A, SEC22B, SEC23A, SEC23B, SEC24A, SEC24B, SEC24C, SEC31A, SEC31B, SEC61A1, SEC61B, SEH1L, SENP3, SEPTIN2, SEPTIN7, SEPTIN9, SERBP1, SERPINB12, SERPINB13,
SERPINB2, SERPINB3, SERPINB4, SERPINH1, SERTAD4, SET, SETX, SF1, SF3A1, SF3A3, SF3B1, SF3B2, SF3B3, SF3B4, SFN, SFPQ, SFXN1, SGO2, SGPL1, SHC1, SHMT1, SHMT2, SHOC2, SHROOM3, SIK2,
SIK3, SIPA1, SKA1, SKA2, SKA3, SKP1, SLC16A1, SLC1A5, SLC25A1, SLC25A10, SLC25A11, SLC25A12, SLC25A13, SLC25A18, SLC25A22, SLC25A3, SLC25A4, SLC25A5, SLC25A6, SLC2A1, SLC37A4, SLC3A2, SLFN5, SLIRP, SLK,
SMAP1, SMAP2, SMARCA2, SMARCA4, SMARCA5, SMARCAD1, SMARCB1, SMARCC1, SMARCC2, SMARCD1, SMARCE1, SMC1A, SMC2, SMC3, SMC4, SMCHD1, SMN2, SMU1, SNAP23, SND1, SNRNP200, SNRNP27, SNRNP40, SNRNP70, SNRPA,
SNRPA1, SNRPB, SNRPB2, SNRPC, SNRPD1, SNRPD2, SNRPD3, SNRPE, SNRPF, SNRPG, SNU13, SNUPN, SNW1, SNX3, SOS1, SPCS1, SPCS2, SPCS3, SPECC1, SPECC1L, SPG7, SPIN1, SPIN3, SPINDOC, SPR,
SPTAN1, SPTBN1, SPTLC1, SQSTM1, SRI, SRM, SRP14, SRP19, SRP54, SRP68, SRP72, SRP9, SRPK1, SRPK2, SRPRB, SRRM1, SRRM2, SRRT, SRSF1, SRSF10, SRSF11, SRSF2, SRSF3, SRSF4, SRSF5,
SRSF6, SRSF7, SRSF9, SSB, SSBP1, SSR1, SSR3, SSR4, SSRP1, ST13, STAG1, STAT1, STAT2, STAT3, STAT5B, STAU1, STBD1, STIP1, STK10, STK24, STK3, STK33, STK38, STK4, STMN1,
STOM, STOML2, STON2, STRAP, STRBP, STUB1, STX4, STXBP3, SUB1, SUCLA2, SUGP2, SUGT1, SUMO1, SUMO3, SUPT16H, SUPT5H, SUPV3L1, SURF4, SV2A, SVIL, SYK, SYMPK, SYNCRIP, SYNE1, SYNGR1,
SYNJ2BP, SYNPO, TAB1, TAF12, TAF15, TAF9, TAGLN2, TANK, TAOK1, TAOK2, TARDBP, TARS1, TARS2, TBC1D15, TBC1D2B, TBK1, TBKBP1, TBL1XR1, TBL2, TCERG1, TCOF1, TCP1, TECR, TEFM, TENM3,
TEX10, TF, TFAM, TFG, TFRC, TGM1, TGM2, TGM3, THEM6, THOC1, THOC2, THOC6, THRAP3, TIA1, TIAL1, TIMM10, TIMM23, TIMM50, TK1, TKT, TLN1, TM9SF2, TMC1, TMED10, TMED2,
TMED9, TMEM109, TMEM160, TMEM205, TMEM33, TMOD3, TMPO, TMX1, TNIK, TNK1, TNK2, TNKS, TNPO1, TNPO2, TNPO3, TNRC6A, TNRC6B, TNS2, TOMM22, TOMM34, TOMM70, TOP1, TOP2A, TOP2B, TOR1AIP1,
TOX4, TP53, TP53BP1, TP63, TPI1, TPM1, TPM2, TPM3, TPR, TRA2A, TRAP1, TRIM21, TRIM28, TRIM45, TRIP12, TRIP13, TRPV4, TRUB1, TSG101, TSLIG3A, TSR1, TSR2, TTBK2, TTC1, TTC9C,
TTK, TTLL12, TTN, TUBA1A, TUBA1B, TUBA1C, TUBA3C, TUBA3E, TUBA4A, TUBA8, TUBB, TUBB1, TUBB2A, TUBB3, TUBB4A, TUBB4B, TUBB6, TUBG1, TUBGCP2, TUBGCP3, TUFM, TUT4, TWF1, TXN, TYMS,
U2AF1, U2AF2, U2SURP, UACA, UBA5, UBA52, UBAP2L, UBB, UBC, UBD, UBE2C, UBE2L3, UBE2M, UBE2N, UBE2NL, UBE2O, UBE2Q1, UBE3C, UBL4A, UBL5, UBR4, UBR5, UBTF, UCHL5, UCK2,
UFL1, UGDH, ULK3, UNC45A, UNC80, UPF1, UPF2, UQCRC1, UQCRC2, USP15, USP39, USP48, USP7, USP9X, UTP18, UTRN, VAMP3, VAMP8, VAPA, VARS1, VASP, VAT1, VAV2, VAV3, VCAM1,
VCL, VCP, VDAC1, VDAC2, VHL, VIM, VPS13D, VPS26A, VPS28, VPS33B, VPS35, VPS4A, VRK1, VSIG8, VTA1, VTN, WAPL, WASF1, WASF2, WBP2, WBP4, WDFY3, WDR1, WDR11, WDR18,
WDR26, WDR33, WDR36, WDR45B, WDR48, WDR5, WDR62, WDR77, WEE1, WIZ, XPNPEP3, XPO1, XPO5, XPO6, XPOT, XRCC5, XRCC6, XRN2, YAE1, YARS1, YBEY, YBX1, YBX3, YES1, YME1L1,
YTHDC2, YTHDF2, YWHAB, YWHAE, YWHAG, YWHAH, YWHAQ, YWHAZ, YY1, ZBTB4, ZC3H4, ZC3HAV1, ZC3HAV1L, ZCCHC8, ZMPSTE24, ZNF16, ZNF207, ZNF326, ZNF346, ZNF510, ZNF512B, ZNF638, ZNF676, ZNG1F, ZRANB2,
ZW10, ZYX
